GO term: calcium/calmodulin-dependent protein kinase activity
Species: Sus scrofa
Database: Gene Ontology annotations
Description: Calmodulin-dependent catalysis of the reactions: ATP + a protein serine = ADP + protein serine phosphate; and ATP + a protein threonine = ADP + protein threonine phosphate. This activity require the presence of calcium-bound calmodulin.
Identifier: GO:0004683
Synonyms: Ca2+/CaM-dependent kinase activity; calcium- and calmodulin-dependent protein kinase activity; calmodulin regulated protein kinase activity; calmodulin-dependent protein kinase activity
Parent terms: is a protein serine/threonine kinase activity
Child terms with annotated genes: elongation factor-2 kinase activity (1); phosphorylase kinase activity (2)
Aspect: molecular function
Evidence codes: IBA biological aspect of ancestor; IEA electronic annotation

Genes annotated directly (4):
- MAPKAPK2 (MAPK activated protein kinase 2): enables, IBA
- CAMK4 (calcium/calmodulin dependent protein kinase IV): enables, IBA; IEA
- CAMKV (CaM kinase like vesicle associated): enables, IBA
- MKNK2 (MAPK interacting serine/threonine kinase 2): enables, IBA

Genes annotated directly: enables, IEA; IBA (6):
- CAMK1D (calcium/calmodulin dependent protein kinase ID)
- CAMK1G (calcium/calmodulin dependent protein kinase IG)
- CAMK2B (calcium/calmodulin dependent protein kinase II beta)
- PNCK (pregnancy up-regulated nonubiquitous CaM kinase)
- CAMK2G (calcium/calmodulin dependent protein kinase II gamma)
- CAMK2D (calcium/calmodulin dependent protein kinase II delta)

Genes annotated directly: enables, IEA (5):
CAMK2A, CAMKK2, CAMK1, CAMKK1, DAPK1

Further genes annotated to more specific terms (3):
EEF2K PHKG2 PHKG1
